# ventral histoblast nest abdominal 5

Organism: Drosophila melanogaster
Source: FlyBase phenotype annotations (phenotypic class, or the anatomical structure affected)

Bilaterally-paired histoblast nest found in the epidermis of abdominal segment 5. This nest is found in a ventral position and contains approximately 15 cells.

Genes whose perturbation gives this phenotype (1):
- Egfr (Epidermal growth factor receptor): Egfr<f7> PMID:28306127; Egfr<top-CA> PMID:28306127

Identifier: FBbt:00001823
Parent terms: is a ventral histoblast nest abdominal; part of larval abdominal segment 5
